DMRT2 (doublesex and mab-3 related transcription factor 2)
Homo sapiens, ChEA3 tissue library, brain

Content: genes co-expressed with the factor in samples of this tissue

Co-expressed genes (300):
ISCA1P3, CTC-507E12.1, OSTCP2, RP11-234B24.5, RP11-158L12.2, AF013593.1, PTP4A1P7, CYCSP55, CXCL3, RPL23AP31, ALG3P1, RPSAP37, MYL12BP3, DYNLT2, AC004985.12, SEC63P2, CH17-53B9.4, HMGN1P18, CTD-2571L23.9, PAICSP2, AC009487.6, AC005363.9, RSL24D1P1, GLRX3P2, THUMPD1P1,
ALKAL1, AC005740.3, MRPL40P1, RP1-6P5.2, ZNF733P, CHFR, MRPL35P3, NDUFB11P1, LSMEM2, COX5A, HOXC9, CH507-152C13.4, RP1-273G13.2, LINGO3, TPT1P3, IL18R1, RPL29P3, RPL21P71, STRA13, RP1-179P9.3, FBXO17, RPL18AP14, GNG10, CTD-2287O16.1, METTL27,
RP11-797H7.1, AP004290.1, RP11-322E11.6, RP11-1072N2.2, RP11-732A19.1, HMGN1P38, TIMM10, RP11-588L15.1, CPA1, RPL23AP64, CCDC107, PTMA, RPL38, DHRS4L2, AP000619.5, E2F3P1, CTD-2528L19.3, LRRC37A11P, RP11-1348G14.6, CTD-2102P23.1, BUD31P2, HOXA7, C15orf61, RP11-430C1.2, MRPL51,
TUFMP1, SLC35G3, SPATA3, RP5-836E8.1, RP4-758J24.4, MTND4P13, TPO, RP11-181C21.4, MIF, HOXB8, RP11-494M8.1, APRT, RPL14P5, RP11-419M24.1, RPL36, RPL35P4, C1QTNF12, RP11-122G18.7, RP11-706O15.8, MGST1, SNRPF, HMGN1P4, RPL41, LETM1P2, FOXO6,
RP13-104F24.1, HOXC6, GTPBP6, SRSF9, RP11-16F15.2, CA8, STAB1, PHB1P21, NACAP7, MAMDC4, ISCU, GAPDHP68, NDUFS5P3, MRPL54, AC115617.2, MCRIP1, RP11-438N5.2, RP11-307N16.6, MTND1P22, UBAC1, SLC9B1P4, FABP5, RPL27, HMGB1P5, RPS21,
H2AC17, RP11-510I6.2, RUVBL2, RP11-145E5.5, CMC4, CYP4Z2P, RP11-195C7.2, TMA7, RP11-692M12.5, IRX3, POLR2J, RPL28, GCSH, SWSAP1, SLC29A3, PHF13, C1QBP, RP11-378G13.2, PA2G4, H2AC14, C19orf73, ROMO1, GPATCH4, LIG1, CCDC188,
GLT8D2, EIF5A, LDHBP1, CSTB, PLEKHA2, INHBE, EEF1B2, PPP1R35, MVK, RP11-395C3.1, CTU2, COX7C, GP9, SDF2L1, POLRMTP1, RPSAP53, OTC, H2AC13, RPL35, SSB, RBM8B, NAMPTP1, RPS16, NMD3P2, IGLV6-57,
PNPLA4, AC069542.1, PTGES3P2, RP11-1018J11.1, ZBTB12, TOMM5, RPL17-C18orf32, H2AC4, CLK2P1, NUCLEOLIN, RPL17, HOXB6, SETP7, RPL37A, TRAPPC5, CFAP298, RPS4XP22, TNIP2, RPL6, C1orf174, RWDD4P2, RP11-333A23.2, COX7BP2, NUDT16L1, NDUFB4P12,
TIMM8B, RPS13, POLR2L, RPS3AP14, CH17-140K24.5, RPL35A, LSM4, MS4A15, RP11-411B10.8, DCXR, RBM38, SINHCAFP2, RP11-505K9.4, PCGF6, RAC1, RPS20, ID3, PDCL3P3, BAK1, MZT2B, SH3GL1, RP11-379B18.1, TOP1, AURKAIP1, RNF166,
RPL7AP30, EIF1AX, RLBP1, AC007389.2, RPS15AP17, MRPL9, HES5, UQCRQ, RP1-159M24.1, CSNK2B, SNRPC, HMGB1P14, NME2, NDUFB6, RPLP0P2, HMGN2P7, TOP1MT, RELL1, EIF2S2P3, NDUFS6, MTHFS, CD226, OR6B3, RP11-54D18.4, LNP1,
RPS23, GRHPR, H4C9, RPL37, RP11-290O12.1, MYL12BP2, ANAPC11, ABC14-864958H18.2, HMGB1P12, SORBS3, PRDX4, RP1-273G13.1, TMEM217, PACSIN2, RPL5P15, RP11-476I15.6, FAM74A3, HSPE1P6, BTF3, MRPL23, PAICSP3, AC002310.17, LRRC24, MAGOHB, PRPF38B,
RPL7AP8, AC015922.5, PSMA7, LSM2, RPL22, UBE2HP1, AC000095.12, SNRPA, SLC25A10, NACA4P, NENF, ABHD14A, PPP1R14B, NTPCR, CXCL2, FKBP2, RPP40, RP11-146N23.1, RP11-115D7.3, RPS19, MRPL30, AQP3, TMEM126A, DUSP14, DUT
